Organism: Rattus norvegicus
Source: Gene Ontology annotations
Aspect: biological process
Evidence codes: IEA electronic annotation; ISO sequence orthology

Genes annotated directly (1):
- Bco2 (beta-carotene oxygenase 2): involved in, IEA; ISO

Further genes annotated to more specific terms (1):
Bco1

GO term: carotene metabolic process
The chemical reactions and pathways involving carotenes, hydrocarbon carotenoids.
Identifier: GO:0016119
Synonyms: carotene metabolism
Parent terms: is a terpene metabolic process
Child terms with annotated genes: carotene catabolic process (2); beta-carotene metabolic process (1)
